Gene set: Mouse Motor Cortex-cross-species cluster-Pvalb+ GABAergic Neuron 2
Species: Mus musculus
Database: Enrichr library Azimuth 2023
Set type: marker genes of a cell type
Resource: https://azimuth.hubmapconsortium.org/

Genes (9):
Tac1, Pvalb, Nos1, Ptprk, 4930509J09Rik, Corin, Th, Rbp4, Lama3
